# hsa-miR-1288

Organism: Homo sapiens
Source: Harmonizome dataset TargetScan Predicted Nonconserved microRNA Targets
Set type: microRNA
Association: target gene-microRNA associations predicted using nonconserved miRNA seed sequences
Measurement: association by computational motif search

microRNA 1288. microRNAs (miRNAs) are short (20-24 nt) non-coding RNAs that are involved in post-transcriptional regulation of gene expression in multicellular organisms by affecting both the stability and translation of mRNAs. miRNAs are transcribed by RNA polymerase II as part of capped and polyadenylated primary transcripts (pri-miRNAs) that can be either protein-coding or non-coding. The primary transcript is cleaved by the Drosha ribonuclease III enzyme to produce an approximately 70-nt stem-loop precursor miRNA (pre-miRNA), which is further cleaved by the cytoplasmic Dicer ribonuclease to generate the mature miRNA and antisense miRNA star (miRNA*) products. The mature miRNA is incorporated into a RNA-induced silencing complex (RISC), which recognizes target mRNAs through imperfect base pairing with the miRNA and most commonly results in translational inhibition or destabilization of the target mRNA. The RefSeq represents the predicted microRNA stem-loop. [provided by RefSeq, Sep 2009] (NCBI Entrez Gene Database, 100302124)

Genes (336):
ZNF546 PM20D2 LAMP2 IKZF2 OR51E1 DSE XBP1 RAP2C OLFM1 HNMT REG4 SLBP CERS3 SLC2A2 HGF RIOK2 ENPP1 NFIL3 SERPINB9 C2CD4D UTY CNTNAP3 BEAN1 NSUN4 CNTNAP3B
ST6GALNAC2 LETMD1 SOX7 UBQLN4 POLN EIF2B3 CHST14 ITGAV KCNT1 HSH2D GSTT1 B4GALT6 ARID5B VPS13C WWC1 LPAR2 MTCL2 ANO4 VCAN BLCAP DIP2A RIMS4 VSIG1 ZNF407 ERLIN2
ARSD NIPSNAP2 TOR1B METTL2A RPL13A TEC NPIPB3 TATDN2 ZYX PHF7 IFIT5 ALPG ARL2 ISCA2 TTC22 FBXO40 LOXHD1 RNF10 PECR RNF212 MEGF11 ZNF552 MYO1H MYO1B SENP5
TMEM63A JCAD ARHGEF6 ATP6V0B NPIPA1 OMA1 LCN10 DLX4 SLC30A3 SOWAHA CTNNA1 GABARAPL1 OSCAR ELMO1 ZNF587B NET1 SIRPB1 SLC10A2 SPDYE6 CROCC NKD1 M6PR STX1B C19orf12 ZNF705D
SPDEF SUPT7L ATP8B4 SYNGR1 FAM76B ASTN1 POLR2K MAPK8IP2 CYRIA TOR1AIP1 ZNF821 CENPH TRMU ADORA1 CLEC10A DAPP1 CEMP1 FHDC1 DNAJC11 UCK1 ZNF624 POP4 ZMYM5 CAPN1 RBMXL1
MMP15 CYB561A3 TSPAN2 CLEC2D ZNF705A TIGD6 ATG12 PLEKHA1 POTEM LINC02908 PDCD2 SMC6 LRCH1 ADGRL1 WDHD1 PAK5 CCDC3 PSMA4 NEXMIF ZMPSTE24 RAF1 DNAAF9 TMEM231 ANKIB1 EXTL1
CTNND1 CREM FADD VPS9D1 MTG1 PHKA1 TBC1D3 ABCD1 CCT6A STOML1 KIF21B PTCHD1 TAB3 TDRKH TM4SF18 TBC1D3H KCNK6 SH2B3 MLLT10 MAPRE2 TMEM132D DTWD2 PTGS2 KPNA7 L3MBTL3
TRIM58 WASF3 CBARP ATG10 SSRP1 SLC34A2 B4GALT5 SYNJ2 ANKRD13C SERPINB7 CFAP263 TTLL2 C15orf62 CHRNE TCF24 FOXL2 PDE6G KAT14 SORBS1 RPGR CCN5 NEMP2 FGF13 XYLB JKAMP
IER3IP1 LTO1 MYO5B SULF2 EXO5 FLRT2 DNAJC5G KCTD20 TNPO1 CCDC191 DMRTB1 POGLUT1 SRPK2 CLCN3 MCL1 FAABTP TAB2 ZMYM1 LSS FAM149A BMP7 IQGAP3 ITFG2 PCDH7 SLC2A5
NUP58 CHST7 CD55 SLCO3A1 ORC6 RAB42 HEMK1 MAPDA CHST15 GRM5 NEDD8 COX19 IFT38 MARVELD1 CXCL14 PFDN1 ZMIZ2 MXI1 ZBED11 AKT2 FUT4 MASP1 MAGOHB CYBRD1 EGFR
LDOC1 CEP68 SLC6A6 CD81 SYNPO2 FBXW4 VDAC2 RASL12 BTRC GREB1 GATA3 NXF1 RAD1 HUNK PAQR3 LMBR1 EML6 LY86 STKLD1 CARD14 BBOF1 PINK1 RAD18 DNPEP CEMIP
NXPH2 MGAT4A SEC22B UNK CLPB MOBP FAM20B KRTAP17-1 WDR33 CYCS TMEM196 EXPH5 DDX46 STARD7 KIAA1143 ARL2BP TAC4 INTS9 KAZALD1 KRTAP5-4 TSSK1B CYP1A2 ZNF132 NEK3 FLCN
TKT UFSP2 HSBP1L1 CD27 P2RY2 SLITRK2 KRABD2 FCRL4 ZNF280C SLC15A3 AARS1 NUDT4 ARL14EP PRUNE1 LAD1 ATP2C1 MAPKAPK3 EIF4E ATP7A PAPPA LCMT2 ADPRH CDH6 CEP63 HGS
CFAP20 CORO2B MPP7 TP53INP1 TCF7 EIF4EBP2 ZNF396 GJA3 CHP2 GABRG1 GLI3

Link: http://www.targetscan.org/cgi-bin/targetscan/vert_70/targetscan.cgi?mirg=hsa-miR-1288
